Organism: Aspergillus nidulans FGSC A4
Source: Gene Ontology annotations
Aspect: molecular function
Evidence codes: IEA electronic annotation

Genes annotated directly (1):
- dbp9: enables, IEA

Further genes annotated to more specific terms (3):
- ANIA_05992 (mini-chromosome maintenance complex protein 7)
- ANIA_06070
- ANIA_00228

GO term: DNA/RNA helicase activity
Unwinding of a DNA/RNA duplex, i.e. a double helix in which a strand of DNA pairs with a complementary strand of RNA, driven by ATP hydrolysis.
Identifier: GO:0033677
Synonyms: ATP-dependent DNA/RNA helicase activity
Parent terms: is a helicase activity; is a ATP-dependent activity, acting on DNA; is a ATP-dependent activity, acting on RNA; is a catalytic activity, acting on RNA
Child terms with annotated genes: 3'-5' DNA/RNA helicase activity (3)
